microRNA set: UGGGGAC
Species: Arabidopsis thaliana
Database: miEAA, miRBase Seed family mature

microRNAs (3):
- ath-miR447a-3p
- ath-miR447b
- ath-miR447c-3p
